Set: Thymus-fibroblast
Species: Homo sapiens
Database: Harmonizome dataset Tabula Sapiens Gene-Cell Associations
Description: fibroblast from thymus associated with CL_0000057 (Tabula Sapiens)
Set type: cell type
Association: gene-cell type associations by differential expression of gene across cell types
Measurement: gene expression by RNA-seq

Genes (100):
SRXN1 THTPA CDC42EP2 PTPRS IFITM1 ATG9A TM9SF1 NR4A1 EIF4EBP3 RASD1 PCDHGC3 ALX3 TUBA8 GABARAP DPH1 GNG10 IGF2 IGFBP4 CCDC102B ATP6V0C GSTM2 CLEC3B NME2 IFITM3 TXNDC12
DNLZ LRP3 EPHX1 P4HA3 HRNR ABCB6 SLC19A2 CD248 SNED1 ABHD16A ZBED6 DNAJC25-GNG10 TUBB3 GSN TNFSF13 SLC25A32 FSTL3 INAFM1 MMP23B RTEL1 LIN37 ABCA10 SREBF1 NBPF15 NGFR
BSCL2 NGRN CRTAP GSTM1 PHLDB1 CRISPLD2 SH3PXD2B MAN2B1 CGREF1 MT1M CRLS1 SCN1B AKR1E2 ZFP36 ROBO3 CERCAM CHTF8 GAS6 TTPAL CTSF ZDHHC1 SUPT4H1 COL6A2 ARMC2 GET4
ADA COL6A1 OLFM2 MT2A FKBP1C B3GNT9 ADGRB1 CHRD PLBD2 SERPING1 KLHL29 CBLB CALHM2 SIGMAR1 ANKFN1 RAB24 MMP2 MRPS24 IL10RB RTN4RL2 APOD TSKU FOS HOXA5 CHRNE
